Organism: Homo sapiens
Source: miEAA, miRWalk GO mature

microRNAs (24):
hsa-miR-124-3p, hsa-miR-125a-5p, hsa-miR-346, hsa-miR-215-5p, hsa-miR-330-5p, hsa-miR-192-5p, hsa-miR-26b-5p, hsa-miR-193b-3p, hsa-miR-125b-5p, hsa-miR-520h, hsa-miR-21-5p, hsa-miR-223-3p, hsa-miR-199a-5p, hsa-miR-335-5p, hsa-miR-200b-3p, hsa-miR-429, hsa-miR-181a-5p, hsa-miR-26a-5p, hsa-miR-423-5p, hsa-miR-378a-3p, hsa-miR-200c-3p, hsa-miR-27a-3p, hsa-miR-18a-5p, hsa-miR-100-5p

microRNA set: GO0060426 lung vasculature development
